response to redox state
Mus musculus, Gene Ontology annotations

Any process that results in a change in state or activity of a cell or an organism (in terms of movement, secretion, enzyme production, gene expression, etc.) as a result of a stimulus indicating redox state. Redox state refers to the balance of oxidized versus reduced forms of electron donors and acceptors in an organelle, cell or organ; plastoquinone, glutathione (GSH/GSSG), and nicotinamide nucleotides (NAD+/NADH and NADP+/NADPH) are among the most important.

Identifier: GO:0051775
Synonyms: redox signal response
Parent terms: is a response to stimulus
Child terms with annotated genes: cellular response to redox state (2)
Aspect: biological process
Evidence codes: IDA direct assay; IEA electronic annotation; IMP mutant phenotype; ISO sequence orthology; ISS sequence or structural similarity

Genes annotated directly (5):
- Clock (clock circadian regulator): involved in, ISS; IEA; ISO
- Cuedc2 (CUE domain containing 2): acts upstream of or within, IMP (occurs in cardiac muscle cell) PMID:27286733
- Bmal1 (basic helix-loop-helix ARNT like 1): involved in, IDA PMID:23831463; ISO
- Slc7a11 (solute carrier family 7 (cationic amino acid transporter, y+ system), member 11): acts upstream of or within, IMP PMID:16144837
- Npas2 (neuronal PAS domain protein 2): involved in, IDA PMID:23831463; ISS; ISO

Genes annotated directly: involved in, IEA; ISO (4):
Adh5, Ryr2, Fkbp1b, Selenos

Further genes annotated to more specific terms (2):
Smpd3, Vasn
